Stickler syndrome
Homo sapiens, Enrichr library Rare Diseases AutoRIF Gene Lists

Set type: genes associated with a disease
Resource: https://amp.pharm.mssm.edu/geneshot/

Genes (62):
ABCA4, ABCC6, ABO, ABR, ANG, C2, CACNA1A, CEL, CGA, CLPS, CNTN1, COL11A1, COL11A2, COL1A1, COL1A2, COL2A1, COL5A2, COL9A1, COL9A2, COL9A3, DGKD, DRD1, DRD2, ERG, F11,
F3, FBN1, FBN2, FH, FLNB, FZD4, GNAS, KCNJ13, LOXL3, LRP2, LRP5, MAL, MARCO, MVP, NR2E3, OFD1, P3H1, PAX6, POLE, PRPF3, PRPF31, PRPF8, REN, RPGR, RPS6KA3,
RS1, SHBG, SMS, SRF, TACSTD2, TECTA, TGFBI, TGFBR2, TTR, UNG, VCAN, WRN
